# NONHSAG003526

Organism: Homo sapiens
Source: miEAA, NPInter mature

microRNAs (2):
hsa-miR-382-5p hsa-miR-877-3p
